# Metabotropic glutamate receptor group III pathway

Organism: Mus musculus
Source: PANTHER Pathway, Enrichment Map gene sets
Note: members projected from human orthologs

Genes (60):
Adcy10, Cacna1a, Cacna1b, Cacna1e, Cacnb1, Gnai1, Gnai2, Gnai3, Gnb1, Gnb2, Gnb3, Gnb4, Gnb5, Gng10, Gng3, Gng4, Gng7, Gng8, Gngt2, Gria1, Gria2, Gria3, Gria4, Grik1, Grik2,
Grik3, Grik4, Grik5, Grin1, Grin2a, Grin2b, Grin2c, Grin2d, Grm1, Grm4, Grm5, Grm7, Grm8, Prkaca, Prkacb, Prkar1a, Prkar1b, Prkar2a, Prkar2b, Prkx, Slc1a1, Slc1a2, Slc1a3, Slc1a6, Slc1a7,
Snap23, Snap25, Snap29, Stx1a, Stx1b, Vamp1, Vamp2, Vamp3, Vamp8, Vti1a

Identifier: P00039
